Stress response: pathogen: saposin
Caenorhabditis elegans, WormCat

Genes (14):
- spp-14 (Saposin B-type domain-containing protein)
- spp-4 (Saposin B-type domain-containing protein)
- spp-13 (Saposin B-type domain-containing protein)
- spp-5 (Saposin B-type domain-containing protein)
- spp-18 (Saposin B-type domain-containing protein)
- spp-2 (Saposin B-type domain-containing protein)
- spp-12 (Saposin B-type domain-containing protein)
- spp-7 (Saposin B-type domain-containing protein)
- spp-1 (Saposin B-type domain-containing protein)
- spp-20 (Saposin B-type domain-containing protein)
- spp-8 (Saposin B-type domain-containing protein)
- spp-10 (Saposin B-type domain-containing protein)
- spp-3 (Saposin B-type domain-containing protein)
- spp-15 (Saposin B-type domain-containing protein)
